# SG in inferolateral temporal cortex

Organism: Homo sapiens
Source: Harmonizome dataset Allen Brain Atlas Prenatal Human Brain Tissue Gene Expression Profiles
Set type: tissue
Association: gene-tissue associations by differential expression of gene across tissues
Measurement: gene expression by microarray

High expression (1642):
SLC17A9, KRTAP1-4, GJB6, LMAN1L, KLC4, DEFA4, PTPN22, IGF2, CARMN, TBXA2R, LOC619427, UGT2B11, DUOX1, PLA2R1, HDAC10, KRTAP19-8, LINC00619, PRSS58, PDCL3P4, DBX1, PXT1, MARVELD3, FGF4, TECTB, MDFI,
NMUR2, HMX2, LGALS4, OR5V1, MLNR, ATP8B1, OR52B6, FTCD, LY6G6F, LCE4A, CXorf65, SIRPB2, VTN, RTL3, UPK3B, GLYATL1P2, GJA9, TARP, CETN1, P2RY6, KCNG2, LINC00957, PODXL, IL1R1, GPSM3,
TDRG1, KLHDC7B, ARID1B, SELP, S1PR4, BICC1, MVP, OAS2, OR10G2, ART4, MROH6, TAS2R40, ICAM4, C6orf47, MBOAT4, EMC10, OR4D11, OR5F1, KCNT1, CSAG3, FLJ32742, TPSAB1, MAGEA12, ARHGAP27, HMOX1,
P2RX2, TTC24, CRB3, LHFPL5, GREM1, FFAR3, RXFP3, ANO6, FAM178B, PTGES2-DT, KCNE4, TPSD1, OPRD1, NR5A1, LOC344593, ASPN, KLF2, DNAJC11, OR10G7, ITIH1, HCST, CSHL1, EOLA1-DT, HHEX, MTG2,
HIF3A, LCN1, IGHG2, RAB17, LOC648987, ADAT3, BMF, KCNK5, ALDH3B1, CEBPE, RDH14, LOC440173, NAA25, NAGPA, CREB3L2, CD68, C19orf67, CISH, ZNF503-AS1, OR4K2, SLC52A3, TLDC2, CCT8L2, AP5S1, HIVEP3,
P2RY10, TMEM150A, ZC3H10, EVA1B, FAF2, FOXD2, UBL4B, LCE2A, SERPINA11, MYADML, HAAO, BET1L, GTF2A1, BAG3, SMIM3, NR5A2, NAT1, KLF14, TWIST1, TNS1, FOXF1, ARHGEF10, CRYGN, PRSS21, H1-7,
KRTAP5-AS1, CD3D, INPP5D, SPNS2, COL8A1, COLCA1, RNF213, FOXC2, PPIP5K1, OR8B8, TACC1, SPDEF, PF4V1, KMT2D, C2CD4B, VGLL2, CMBL, KDR, TRIM10, TIMD4, RAB42, PHETA2, BROX, SPINK7, HLF,
ZDHHC3, NFX1, PAPLN, TMC6, CCR10, UPK3A, CTSG, IL32, OR13J1, APOL3, FKBP6, APOBEC3D, NLRC4, FLJ31715, ACVRL1, LOC284412, MX2, CLUH, SLC39A8, TGFBR3, NFKBIZ, PPM1F, GFER, TRPM5, ZNF213,
ADI1, PPP1R3C, TBC1D20, SPX, GAB2, ANO7, CDC42EP1, SOCS3, TCEAL8, COL1A2, CD2, OR6C65, BTNL9, SIX1, LOC441728, RELB, OTOP2, ATP10A, ICAM3, TRIM77, CILP2, ASB13, ZFAT, TMOD4, MGC24103,
FAM110D, FOXL1, AMH, SLC36A3, CLCNKA, NOS3, LOC401480, OXER1, CLEC14A, GPR20, TLX1, CYP1A2, ARSI, ZNF707, LTA, AOC3, PEAK1, C16orf96, SSC5D, LOC79999, ARHGAP29, SSR3, SIRPG, S100A14, SULT1E1,
KDELR3, OR51D1, CASP10, CEACAM1, RASGRP3, FGR, RAB29, KLK14, RHCE, INF2, RPS16, DDX60L, RUSC1-AS1, PSG9, P2RY14, CCDC25, IRAG1, CARD14, SLC20A2, PRSS54, PRRX1, IFITM3, HOXD8, SLC16A6, XAF1,
MYL12A, IL3RA, ALX3, PLA2G5, GXYLT1, C4BPB, FKBP5, CYP2D6, TP63, VWA3A, PLEK2, DOK7, ZNF833P, SOX17, ARPIN, TMEM37, FABP4, AQP8, SULT1C2, PLEKHA2, EML4, ITM2A, NBPF8, MTHFR, LINC01205,
C1QTNF12, LAPTM4A, SLCO2A1, PALD1, GPR37L1, GNG5, ID1, XYLT2, RAB20, STARD8, NELFA, TNNT3, POU2AF2, ITGA8, OR10J3, SURF4, ANP32B, MRGPRE, PRSS42P, DAPP1, SLC6A5, PIERCE2, SCARA5, MAP3K11, OR5K4,
SOX30, MPEG1, DDR2, LOC646513, CLDN11, OR4D6, OR5C1, ACY3, CCDC68, SLC29A1, DNAJB7, C1orf54, MRPL2, PLA2G4A, RBBP5, ITPRIPL2, SLC16A6P1, FOXR1, APBA1, CHP2, OR6Y1, PNPLA2, SGCA, OSMR, TMEM277P,
SESN3, SFTA1P, GXYLT2, CDC42EP5, VPS13B, ARHGAP45, IQCF6, PDE6G, SLURP1, HR, FFAR2, ZNF652, GDF15, ADCY5, LINC00608, TTTY22, DNASE1L3, GIMAP2, GASK1A, GIMAP1, LOC100130093, CLEC10A, CALHM5, TFEB, OMD,
MRGPRF, LACTBL1, CFB, AGMO, PRR35, PLA1A, CACNA1I, DYNLL2, MAGEA9, WBP1L, ANGPTL5, LOC220077, TNRC18, OR6C74, RBPJL, MYO1H, TRAM2-AS1, LINC00315, LOC90246, SP7, SLC47A1, HMX1, MYCT1, RNF139, SLC26A2,
MRC1, PROX2, TBC1D2B, UBTFL1, CHSY1, CTXN1, MFRP, POLE3, OR2B11, RASSF9, THSD7B, HCAR1, OR14A16, SAMD4A, APOL2, LOC100132705, KCNH6, AHNAK, PTCRA, RASIP1, OR10K2, GAL3ST4, NFKBIA, LYPD2, HTR3D,
SUPT20HL1, NR3C1, CD52, NEK8, OSR1, DOC2GP, CXCL2, TNFAIP8, LRIT2, KRTAP10-6, ACTG2, GGTA1P, NANOS2, SGK1, ENPP6, SLC26A7, TMEM14EP, ITGBL1, FOXC1, LINC02145, S100A12, CCR1, POLR1F, FOXS1, MEOX2,
MROH1, SASH3, RAX2, OR1F1, GJB2, DSE, ADA, TASL, MACF1, SECTM1, CCL16, MYO19, XCR1, ADORA2A-AS1, LOC100132658, ESPNL, ADGRD1, UGT2B10, FLI1, LPP, GPER1, SIDT1, LOC339059, MIR4435-2HG, CTAGE1,
ZNF264, WWC2, HDAC4, F11, LOC100131582, C2orf42, HCG9, GANC, H19, SAMD9L, CCL15, ADORA2B, MON1B, EMCN, C16orf78, ANO9, EMP1, PLAC9, ITGA11, REEP3, GPATCH4, AQP2, TGM2, PRKACA, DESI1,
SNTB2, CDV3, RPL9, TMEM154, PHACTR2, TNFRSF14, ADAMTSL4, LRG1, NKX1-2, REP15, CYP3A43, TCEAL9, SAPCD1, DEFB4A, LOC100132304, MFSD2B, BMP15, TDRP, OTULINL, COL1A1, LOC389033, OGN, SQOR, CNFN, BATF2,
ECSCR, CEBPD, DPT, TBC1D27P, DPM2, ANKRD22, PPFIBP1, MYRF-AS1, CAVIN2, TBX15, COX4I2, CACNG4, CCN3, SELE, SLC23A3, RPL27, OLFML2A, ERAP2, CEMIP2, OR2D2, ALDH1A3, CYBB, PZP, BCL6B, PRRX2,
ST8SIA5, PROCR, BEST4, USP30-AS1, RHOBTB1, SRSF10, GABPB2, STRA6, COL14A1, PURB, ADGRF4, LOC388248, CTAGE15, ABCG2, TRABD, SLC2A7, TM4SF1, MYH9, SIX4, COPZ2, TBX5, UBASH3B, KLRC4, KRTAP8-1, C3AR1,
GMFG, WDR43, ALDH3B2, PBLD, TTTY7, HTR6, SLC7A11, EDN3, HIGD1B, PTGDR, F13A1, LTBP4, ZNF114, WDR86-AS1, TSNARE1, KRTAP12-3, SLC6A20, GNL3L, PDE4C, CASP5, GIMAP7, ARHGAP6, SBF1P1, SLC6A1, S100A4,
ORAI1, VASP, LOC100130815, B4GALT1, LYL1, VWCE, SGCD, WIPI1, RAB9A, FCN1, OR2A2, CD302, PPARD, OR56B1, OR10A4, DOCK8, NBPF10, TMEM253, IL16, RBPMS2, AMDHD2, HTRA3, SPTLC3, CFH, ID3,
MAN1A1, FAM20A, COLEC12, ADGRA2, CCR5, OR2C1, HVCN1, MOB3C, UPF2, CLEC2B, EMILIN2, RHD, TMEM51, SLC48A1, UACA, PPP1R3B, PRR15L, GADD45B, PARP14, ERAP1, CD300LB, GRB7, OTUD1, SLC13A3, OR5I1,
PHLDB2, SIGLEC1, IL4R, PARD6G, RNASE2, MS4A15, GOLGA6L1, CFHR3, LBX2-AS1, C11orf21, GNGT1, EPN2, TMEM236, DAB2, OR2D3, IFI44, TINAGL1, DGKQ, LRRC25, VWA2, HIPK4, CRLF2, LEPR, SP100, MPZL2,
FMO1, MRGPRX4, TNFSF13, CCDC192, RAB3IL1, NLRP1, OR7A17, FAM43A, SLC22A3, CPS1, DPPA2, SNED1, TEAD3, IER3, FIBCD1, BMP5, TMEM151B, ATP13A3, TFF1, SPATA2L, CTSL, CXCL1, TMEM88, CLDN14, LOXL2,
ARL4A, LARGE2, ILRUN, OR9G9, OR1E1, TYW3, SLC1A7, SLC22A7, ANP32BP1, DEFB130A, EGFLAM, OR6C76, ABCA1, CKM, BMP3, EHD4, ACCSL, ITGA2B, TRIM34, TLX2, PAQR6, KLRC3, REPS2, LGALS1, TBC1D10B,
KCNJ5, CD28, DNM1P35, MAPT-AS1, CAVIN3, SH3D19, KLHL21, SLFN14, GLTP, COL8A2, CPED1, KRTAP5-4, LINC00593, DEFB1, NAT16, MGST2, ITIH5, LYLDT1, KLRC1, PRAMEF1, FAM124B, SLC12A2, ANGPT2, IQSEC3P3, CASP4,
BCL2L12, ZG16, SPRR1B, ANXA11, TRPM6, DHX34, A2ML1, CRIPTO, NPY4R, JOSD2, SALL4, FBN1, GPRC5D, TMEM100, AJM1, HSPA6, ABI3BP, NBPF11, WHAMM, HMX3, SPATA31D3, RPLP2, AOX1, SMCR8, SUN3,
FUOM, FXYD5, TRIP10, ALCAM, PLBD1, WNT2B, LOC440434, MYADM, RNF215, OSBPL7, TFEC, TAGLN, LINC00442, CXCL17, KLF5, PLEK, FOXL2, FGFBP2, SNX12, HGC6.3, ADGRF5, HPGD, CTSC, CD209, FBXO24,
HEMGN, MS4A4A, GOLGA3, HDAC7, LYVE1, CARD6, SLC9A9, CD164, ALX1, LINC00242, SLC2A12, ITGAM, ZNF704, HES7, OR10A6, LCE2D, TMEM220, EPS8, SIGLEC5, LINC00661, C22orf46P, GIMAP6, SRGN, MAN1A2, JCAD,
FGL2, CASTOR1, WIPF1, SPRY3, FLJ13744, CAST, SPAG4, CXCL12, RAB1B, ATOH8, PEAR1, COL5A2, B3GAT1-DT, IER2, TMEM63A, LOC100128843, FAP, ADRB1, CPT1A, BMP2, SVEP1, SPTA1, SCGB2A2, PPIC, SLC17A4,
NBPF3, MSR1, GBP7, MGP, OR2G6, LOC100130938, RNASE1, LOC729305, STAB1, LTBP2, COL3A1, LUM, FAM157A, EPAS1, ZSCAN21, TAS2R39, MECP2, ZCCHC24, C9orf85, C6orf132, CCR9, SHE, EYA1, SYN1, SLC16A5,
MUC4, SERPINB9P1, TOP1, CLEC3B, PKDCC, ABCA4, RPL10, TBX3, SIRPB1, REN, PLXNB3, BMP6, RNF216, LPA, AGR2, CCDC187, C1orf162, CDH1, SERTAD1, C16orf89, MUSTN1, LTC4S, APOC4, LSM8, IL12B,
MS4A6E, TJP1, LOC440895, RASL11A, PGM5, OR13H1, CASP8, PXN, LOC729222, LAMB1, C20orf141, GBP2, PKD2L1, GLT8D2, MESP2, USP51, GFI1B, CD248, ZG16B, LCN9, TMC8, EVX1, KRR1, MYLK, ABI3,
NID2, LOC100129291, PTGIR, DYNC1LI2, PTGDS, MRPL52, NBPF15, TAAR6, BLVRB, SLC25A45, DSP, DSCR10, LGALS9, CLIC6, THSD4, TMCO2, CDKN2A-AS1, VASN, SMCO3, LOC649305, STYXL2, C1orf210, NR2C1, HEYL, PRR22,
RBMS3, STAT6, NMI, CAV1, NPBWR1, A4GALT, GNG11, ESM1, RGS18, TMEM204, MIMS2, GYPB, WNT6, CETP, CD93, SIGLEC15, LOC100128364, EFEMP1, CCDC70, TIAM1, RHOD, RPS25, PIP5K1P1, PLA2G1B, LRRC32,
TAS2R1, TEDAR, CTSK, P2RY13, OR2AE1, SERPIND1, FERD3L, NFKB1, SLC6A17, GIMAP5, KLHL11, SLCO2B1, HNF1A, OSTF1, SEPTIN6, GPHB5, RPLP0, OR2F1, GBP4, SULT1B1, RETN, LOC440570, BPI, ITGA9, ALDH1A2,
OTC, LOC100131785, SIGMAR1, DPY19L2P3, FOXO4, RNF115, TRPV3, GPRC5A, KCNMB3, TPT1, MS4A6A, FOXN3-AS1, SP6, HFE, EPOP, MYRFL, LCE3B, CAVIN1, OR5A1, PHOSPHO1, GJA8, TMBIM1, ADAM33, NUPR1, BPIFA3,
OR8H2, THRSP, SPRED3, PRR25, CTDSPL, PRSS35, CALU, C1QC, DACT2, RTN4RL2, NUDT16, ZNF507, TNFSF10, BCORP1, CTSLP6, ACOT11, TAMALIN, GNB3, BCL2L2, LOC390760, GANAB, SLC2A1, APOB, COXFA4L2, GZMB,
KRTAP9-2, CLDN9, KLC2, ISLR, RRAS, SLC13A2, RPL24, TBC1D17, RHBDF1, FN3K, CFI, S100P, XPNPEP2, MISP, PLEKHF2, CR1, LST1, KCNA10, TNFSF15, CACNA1A, POLR1HASP, GYPA, IRF2BPL, KCNQ1, HTR1B,
UTS2R, CA5A, LEPROT, SYNPO, SLC22A6, HEMK2, DLEU2, BHMT2, POU2F2, VPREB1, L1TD1, FGFR4, HBD, CYP11B2, GFRAL, GRAMD2B, S100A11, FKBP14, PANX2, ACSF2, GP1BA, DEFA3, JAK3, CTSL3P, SIK2,
OR51Q1, RASL12, TAP2, TMEM40, GINM1, ZNF205, TBXAS1, CTRC, PGLYRP1, LINC00052, TPM4, AMPD3, LINC00926, LY96, GGN, FADS6, ELF4, SMR3B, TOR4A, IGSF23, FKBP10, ABCC1, FPR1, LETR1, ESAM,
HBBP1, SHISA6, MSX1, AFAP1L1, TMSB4XP8, ATXN1L, ANXA4, OR4D2, TRIM60, GAL3ST2, SLC30A2, CD1E, SIGLEC14, SLAMF7, IGF2R, HOXD1, NOX5, COL26A1, KLKB1, LOC439951, LRRC4B, HSPA12B, KRTAP4-6, HSPB2, TMEM92,
PLA2G2E, MYOZ3, KLRC2, ESYT2, PLAAT4, SLC25A47, LAMA2, NKAPD1, DOCK8-AS1, OLFML3, MUC12, GPNMB, ALPL, S1PR3, LOC440934, SMAGP, MYH14, KATNAL1, ACIN1, ACTA2, RPL35, UQCC5, TEAD4, DEFB135, HPGDS,
P4HA3, TRIM42, CPPED1, SLC25A37, PRICKLE3, LTB, TTTY14, SMAD3, LCE5A, RPL27A, MYOF, SBSPON, ASIP, TAPBP, KLRK1, CCDC61, PDGFRL, PRDM5, COL12A1, IFITM4P, SLC6A13, LOC155060, NAA35, SLC4A1, SND1-IT1,
CDK18, CEMIP, YIF1B, LOC100129852, OR10G8, VAMP8, NEXN, CHMP4C, CD163, PGAP2, SPATA19, NLRP4, PLAC4, TMEM121B, WWC2-AS2, CRABP2, PRND, SH3TC2, ADAP2, TMEM35B, CPB1, TMEM132C, S100A13, CEBPB, ZNF579,
DLX4, TRABD2B, WDR37, IRAK3, IFT80, DRD4, PTH1R, LILRB3, LINC02880, JUNB, IL25, CYP4Z2P, IL13RA1, SOX14, ZSWIM1, ACOX2, ACP7, VNN2, ANGPTL4, RHBDF2, TBC1D28, SPINK5, TCOF1, TEX46, LPAR3,
CD226, RFESD, TNFRSF8, WNT9B, B3GNT8, OR7G2, KHDC1L, GPR146, LENG9, KLF4, SLC25A35, ACADSB, SPINDOC, RGL1, SLC13A4, GRIK5, CRX, SCGB1A1, HRCT1, ZFPM1, AIFM2, LENEP, CAV3, SEMA3B, LINC00421,
CELA1, RAC2, CCDC9B, NLRP6, RGS10, OLAH, PLCG2, TGFBR2, IHO1, COL4A1, LILRB2, FSCB, ADD3, NPW, RCSD1, UMOD, CTAGE9, CCL21, SEMA3G, CYP11B1, OR6K6, KRTAP5-2, UBE2H, LOC100129104, IGSF6,
IRGM, MT4, KRTAP10-8, CYP17A1, EGFL8, ZNF469, ABCA12, WWOX, ISG20, SPINK4, CNTFR-AS1, SLC8B1, OLFML1, FGD5, PADI6, FLJ36848, ETS2, OLFML2B, AMELY, S100A3, CCL13, EHD1, SYTL4, GPBAR1, SIGLEC11,
TPR, ADA2, TMPRSS4, RBP7, KIR3DL3, UBE2L3, TLNRD1, CYP26C1, VPREB3, SLC16A12, PRM1, GJC3, LINC00313, NKX2-5, AHSP, DNAJB3P, DCN, ADRA1D, LINC02915, TRIM38, MYLK2, KCNJ2, GDPD4, MGC34800, PIAS2,
LOC256374, CTAGE4, LRRN4CL, ASB4, CMKLR1, CCL2, EGFL7, CHST13, PDGFRB, CDYL2, TFF3, PLEKHF1, OR5B21, ZC3HAV1, SLC37A2, MYBPC3, ADAM12, SLC38A5, CALD1, LLGL1, FCGRT, DNASE1, PAFAH2, MAS1L, TBC1D10C,
LIME1, LAMA4, FKBP7, SDC1, MYL5, TMEM71, JADE3, KRTAP20-2, DHRS3, OR52N4, ITGA1, ANXA1, RECK, ADGRG3, LAMA1, MRGPRG-AS1, OTUD6A, MEX3D, KRT10-AS1, PABPC1P2, OR8A1, RGSL1, STAM2, WDR72, CRYBG1,
FMOD, LOC100131294, PRR21, GSN, TMEM26, MTA2, FATE1, CCDC166, SIAH2, PRR32, SLC41A1, SLFN13, PAPSS2, KYNU, TCN2, NOS2, SSUH2, ZNF70, NHLRC4, SLC35D2, LIMS1, CTHRC1, FBLN2, GDAP1, SYNGR4,
DPEP3, KRTAP9-8, CELA2A, GLB1L3, ICAM2, CELA2B, CACNG5, ADAMTS12, TLCD5, TNFAIP3, RAB13, IFITM1, BMP4, GCM1, C2, PLAAT3, BST1, CTBS, VAMP5, NID1, TBC1D23, LOC554207, ARHGAP22, GH2, NFATC4,
KIAA1210, TAPT1-AS1, MYL9, SLC22A16, MAP1LC3C, CABP4, LXN, ANGEL1, RAB38, CTSS, C1R, PF4, SLC35G1, AXDND1, TAF15, IFI35, SCGB3A1, INS, KCNK7, MPO, HEXB, DENND3, ADAMTS13, PRSS47P, HSD17B2,
CYTOR, CLDN5, SCGB1C1, ROMO1, RMDN2, FGFR1OP2, SYK, FRMD1, ACKR1, TAF6, IFITM2, CXCL3, AADACL4, STAP2, NEBL, CASKIN1, GJB3, BSPH1, EVX2, GPR50, ROBO4, EPSTI1, LOC338667, IL21, ARAP1,
DCST1, MILR1, SLC29A2, HBB, LRRK1, DNAJC15, MPP1, IGSF9B, USP36, FLT4, KIF12, KIF1C, MAP3K8, KRTAP12-2, SMAD6, APEX2, GDF11, TEKT4P2, PTPN7, MMP14, SNAPC2, LMOD2, CYTH4, NUCLEOLIN, FCER1A,
ADARB2-AS1, CSN3, KLK1, IFI16, PRF1, FCGR1A, RRAGC, ITIH6, TMEM151A, LINC00917, SNX29, GGT5, PYGO2, MMP7, NRROS, MYOC, TNFRSF18, UFSP1, EDN1, SERTAD3, GARIN1B, SPPL2B, PRSS57, BSPRY, FER1L4,
DKK2, TPCN1, CCR7, CCDC141, ERG, PPBPP2, KRTAP9-4, ARMS2, SCARF1, HBM, IFI27, PABPC1, ARRDC4, ATP8B4, OR52A1, AQP7, PYCARD, FOXO1, RUFY4, ABHD16B, DPH3P1, PPY2P, RTP4, UGT2B7, BHMT,
FAM187B, NBPF22P, ZMIZ1, VAX2, DOCK1, RFPL4B, TP53TG3, OR10J5, QPRT, HIC1, NRG4, LINC00670, DUSP23, CCDC102B, PFKFB1, FAM194C, SNX2, TLR1, SAXO1, RPL19, ERVW-1, ZNF436-AS1, PRSS53, RNASE6, SLC38A6,
FGF8, HES2, MXRA8, TLCD2, S100A8, C5AR1, ATL3, ARHGEF28, TRIM63, ABCA8, WDFY4, TMEM64, ARHGAP10, RASAL3, CCDC78, TLR7, TRARG1, SIRPD, RILP, LINC01144, MESTIT1, SLC9A3, TGFBI, CDHR1, LINC00474,
LILRB5, SLC34A3, FN1, GZMA, PIAS1, RCBTB1, PLEKHA4, ZDHHC8, AMN, ADGRL4, RAB43, TPBG, TPST2, MYL4, SLC71A3P, MBD1, TEP1
